Transcription factor: ZNF664 (zinc finger protein 664)
Species: Homo sapiens
Database: ChEA3 tissue library, hematopoietic
Content: genes co-expressed with the factor in samples of this tissue

Co-expressed genes (300):
YWHAG, SRSF1, IPO7, NUCLEOLIN, TUBB, ZBTB12, HNRNPA2B1, CANX, WDR5, FKBP4, ATP2A2, PRPF19, LMNB1, NUCKS1, FADS2, HNRNPUL2, SCD, EIF4G1, SENP3, GANAB, HNRNPK, SSRP1, GAL3ST3, HNRNPAB, HNRNPA3,
SEC61A1, LMNB2, KHSRP, SLC7A1, PTBP1, ATP1A1, HSPA8, NOP9, HNRNPUL2-BSCL2, HMGCR, DHCR24, SREBF2, ILF3, DYNLL2, EIF4G2, FASN, HNRNPM, YBX1, LRRC59, GTF2I, TOMM20, TRIM28, HMGCS1, KHDRBS1, ZNF768,
MAZ, EIF5A, TAF15, FADS1, YWHAQ, KPNB1, SPINDOC, PSMD3, RPL6, SLC39A14, LARP1, MTA2, GNB1, MTA1, LSS, FUS, HDGF, WDR82, NALF2, TYMS, RAD23B, ICMT, ZNF488, PKM, CENPVL3,
FAM168B, XPOT, NACC1, SERBP1, CSDE1, NXPH2, U2AF2, MEX3A, ELAVL1, APP, PTGES3, RP11-359E7.3, UBTF, HNRNPUL1, DHFR, FSCN1, CDK2AP1, CHTF8, EIF4A1, FBXL19, TPM4, ACLY, PRRC2A, PPP3R1, C1QBP,
RCC2, HNRNPA0, PACSIN3, HNRNPD, NFE2L1, STIP1, ERF, C21orf140, EEF2, LAPTM4B, CAPRIN1, HDLBP, HNRNPC, RNF144A, MLEC, CALR, ODC1, STT3B, CCDC3, LRP5, CDH24, DDB1, ANP32A, CERS2, PSME3,
NONO, SCRN1, TTLL12, PLA2G3, USP5, HSP90B1, APH1A, CLUH, SQLE, GOLGA2P7, CCNA2, DHCR7, B4GALNT4, PRKDC, NAA50, EIF4H, BLTP2, DAB2IP, CTC-281F24.5, UCHL1, MTSS2, UBA1, DOK4, YKT6, RCOR2,
TUBA1B, VCP, FAIM2, CALM3, RP11-746P2.3, PRPF8, HNRNPL, EIF3B, NELFB, ARHGDIA, PDIA3, OLFM2, CBX2, ATN1, PFN2, PPP6R1, SMARCD1, DBN1, MCM2, LRFN4, ASPNAT, AP3D1, TBX3, DPYSL4, SURF4,
SLC25A3, VAX2, HYOU1, CHD4, MCM6, FBL, NES, TRAF7, AP2B1, ATXN2L, ZNF205, ARHGAP35, RPL22, MARCKSL1, TRBV26OR9-2, SAFB, SCARF2, PTPN11, SCAF1, HOXC5, FDFT1, RIMS4, PGRMC1, MAT2A, MYCN,
SMARCB1, PAICS, XRCC5, ZC3H7B, HMGA1, TLX2, PRPH, CCAR2, ACTR2, ADAMTS19, HOXC4, SCG2, DAZAP1, NKAIN1, MSN, GARS1, TUB, TUBB2B, IGSF9B, DDC, RPL4, IPO5, INSIG1, CARM1, TOP2A,
NRCAM, RGS5, ESYT1, SRRM3, TNPO2, GNAS, CH17-140K24.5, GDF1, NUDT21, KDM5C, RRS1, PHOX2A, SLC39A7, RAC3, PCNA, PRR12, SUPT16H, AKT1, RACGAP1, FAM163B, NPM3, HOXC8, CCT4, PRPS1, IGFBPL1,
MLC1, DHX9, SHC3, PSAT1, CHERP, TEAD1, AC009014.3, ACAT2, DCAF7, NUFIP2, UNC5B, CLPTM1, DDX21, SHISA3, NSMF, DUT, MACROH2A2, NEURL4, CLVS2, PDIA6, PRSS12, SND1, ELAVL4, ACIN1, DDX17,
PANK3, ADGRL1, CERS1, MTPN, GLYR1, HIRA, NOMO1, H2AX, PHYHIPL, B4GALNT1, SMARCA1, HSPA9, DEK, NCS1, CHST8, CNOT3, KIF21A, SF3A2, PLCG1, CPSF7, DQX1, MRPL12, KDM1A, CNTFR, TBX2
